TG(18:0/18:2(9Z,12Z)/18:2(9Z,12Z))[iso3]
Homo sapiens, Harmonizome dataset HMDB Metabolites of Enzymes

Link: http://www.hmdb.ca/metabolites/HMDB05411
Set type: metabolite
Association: protein-metabolite associations by manual literature curation
Measurement: association by literature curation

Genes (30):
MGLL, GPAT3, MTTP, LIPF, PNLIP, DGAT1, LIPG, CES1, LIPA, CPT1B, PNLIPRP3, CPT1A, PNPLA2, DGAT2, MOGAT2, PNLIPRP1, P4HB, LPL, LIPC, PLIN4, PNPLA4, PNPLA3, MOGAT3, CEL, PLB1,
PNLIPRP2, MOGAT1, CPT2, LIPE, APOC2
